Organism: Bos taurus
Source: Gene Ontology annotations
Aspect: cellular component
Evidence codes: IBA biological aspect of ancestor

Genes annotated directly (1):
- ATF4: part of, IBA

GO term: ATF1-ATF4 transcription factor complex
Transcription factor complex consisting of ATF1 and ATF4 subunits that is capable of binding to cAMP response element (CRE) (consensus: 5'-GTGACGT[AC][AG]-3') of the GRP78 (HSPA5) promoter. Involved in the ER stress response pathway.
Identifier: GO:1990590
Parent terms: is a RNA polymerase II transcription regulator complex
